Organism: Gallus gallus
Source: miRDB v6.0
Method: targets predicted by MirTarget, scored from 50 to 100; a score above 80 is most likely real

Predicted targets, score 80 to 90 (18):
MTPAP SLC35G1 MRPS6 UQCRHL INTS6 CRB2 SPECC1 ITGB8 ARPC5L SLC13A3 EIF2AK4 XKR6 BPTF TPK1 LAMA5 NT5C1A DDX18 MYOZ3

Predicted targets, score 90 to 100 (5):
- GUSB (glucuronidase beta)
- LAG3 (lymphocyte activating 3)
- OLA1 (Obg like ATPase 1)
- FRA10AC1 (FRA10A associated CGG repeat 1)
- CFAP90 (cilia and flagella associated protein 90)

Transcript models since retired from RefSeq, score 80 or more (11):
- XM_004935632
- XM_004947880
- XM_004948291
- XM_015286093
- XM_015289446
- XM_015293507
- XM_015294799
- XM_015298656
- XM_418926
- XM_422865
- XM_424597

microRNA: gga-miR-6572-3p
